Organism: Homo sapiens
Source: DisGeNET, all sources
Class: Neoplastic Process

Score 0.3 or more (31):
CCR4 IL2 IRF4 FOXP3 IFNA1 IL10 IL4 STAT3 BIRC5 TLX1 IFNG TERF2 BMP6 FYN GATA3 PLCG1 PRKCB IKZF2 CD28 CCR7 CSNK1A1 CSNK2A1 CSNK2B CTLA4 GPR183
HNRNPA2B1 IFNA2 TP73 VAV1 ICOS CARD11

Score 0.1 to 0.3 (14):
- CD86 (CD86 molecule)
- CD80 (CD80 molecule)
- CDKN2A (cyclin dependent kinase inhibitor 2A)
- HBZ (hemoglobin subunit zeta)
- IL2RA (interleukin 2 receptor subunit alpha)
- ISG20 (interferon stimulated exonuclease gene 20)
- PTHLH (parathyroid hormone like hormone)
- CNTN2 (contactin 2)
- TRBV20OR9-2 (T cell receptor beta variable 20/OR9-2 (non-functional))
- THBS1 (thrombospondin 1)
- TP53 (tumor protein p53)
- CADM1 (cell adhesion molecule 1)
- ATF7IP (activating transcription factor 7 interacting protein)
- ERVK-32 (endogenous retrovirus group K member 32, envelope)

Score below 0.1, mostly text-mined (495):
NOTCH1, TAL1, FAS, ERVW-1, ERVK-20, SERPINH1, ATN1, ICAM1, TXN, CD274, ERVK-6, H3P10, BCL2, TNFRSF8, CDKN2D, F9, HLA-A, REG1A, IL23A, ERVK-18, H3P13, APRT, CDKN2B, CREBBP, EZH2,
IFNA13, IL1B, MFAP1, STAT1, TGFB1, TCL1A, TCL1B, CDKN1A, CREB1, FOS, IL1A, IL6, IL15, JUN, JUND, MYC, PIK3CA, PIK3CB, PIK3CD, PIK3CG, PTPA, PTH, RELA, SOAT1, SYT1,
MVP, NDRG2, GORASP1, BCL11B, WNK1, AKT1, B2M, CDK2, CDKN1B, FOSL2, GZMM, HSP90AA1, IL13, ITGAL, ITGB2, JAK3, LCK, MCL1, MSH3, MYB, PTEN, RAD51, TNF, VCAM1, TNFSF11,
TNFSF10, MRPL28, SUB1, TPPP, NXT1, H3P9, ALK, RHOA, ATM, CCND1, BCR, CASP3, CAT, CD9, MS4A1, CD34, CD40LG, CD58, CD52, CRP, CTAG1B, CTNNB1, DPP4, ETS1, FCGRT,
FOSB, FUT4, CCR10, MSH6, HGF, HLA-B, HLA-DRB1, HRES1, IFI27, IL9, JUNB, KRT7, RPSA, LGALS9, LMO2, LORICRIN, LOXL2, LRP1, MDM2, MET, MMP9, MSH2, MTAP, NCAM1, NFKB1,
NOS1, NOS2, PDCD1, ABCB1, PSMD9, PSMD10, PTPRA, S100A4, SAI1, CCL3, CCL22, SELL, SMARCA4, STAT5A, STAT5B, SYK, TAL2, TARS1, ZEB1, TRB, TERT, TNFRSF4, XPO1, DNALI1, CDR3,
SOCS1, TNFRSF10A, CFLAR, MAGI1, NOG, GSTO1, TBPL1, GOSR1, TOX, BCAP31, PATJ, PRMT5, CIB1, ZNRD2, DCTN6, TMED2, CHP1, SIRT1, TRBV16, TRBV7-9, TRBC1, TMED5, TMED7, SCLY, KRT20,
TET2, FBXW7, POLE4, AICDA, POLD4, ATL2, NRSN1, CNKSR3, CTAG1A, IL27, IFNL3, TICAM2, TMED7-TICAM2, H3P23, H3P24, H3P19, H3P5, ABL1, ACTB, ADRA1A, ADRA2B, AGRP, JAG1, AHR, AMFR,
ANK1, APC, XIAP, FASLG, ATF3, BAD, BAK1, BAX, BCL2L1, BCL6, BRS3, BUB1, BUB1B, TSPO, CA9, CASP2, CASP8, CAV1, CCNB1, CCND3, CD3D, CD3G, CD247, CD5, CD27,
CD38, CD44, CD68, CD69, CD70, CD151, CDK9, CES1, CISH, ATF2, CRK, MAPK14, CUX1, CX3CR1, CYP1A1, DDIT3, DLG1, DNTT, E2F4, EDNRA, EGF, EGFR, EGR1, EIF4E, EIF4G2,
ELAVL2, ENO2, EP300, EPOR, FCGR3A, FCGR3B, FKBP4, FN1, MTOR, GATA4, GBP2, GDNF, GFI1, GLP1R, GPR42, GSN, GSTM1, HAL, TLX2, HSF1, FOXN2, IRF8, IFNB1, IGH, IKBKB,
IL2RB, IL2RG, IL3, IL5, IL6R, IL7, CXCL8, IL16, IL17A, ING1, IRF3, ITGAX, ITGB1, ITGB7, JAK1, KIT, LBR, LCN2, LCT, LGALS1, LGALS3, LIF, LMO1, LTA, SMAD3,
SMAD7, MAS1, ADAM11, MDM4, MIP, MLH1, KMT2A, MMP2, MMP7, MRC1, ABCC1, MTHFR, MTTP, MUC1, NFE2L1, NFKB2, CNOT3, NRF1, OAS3, TNFRSF11B, PCNA, PDE4A, PIM1, PIN1, PLAU,
PLEK, PMS1, MAPK1, MAP2K7, PSMD2, PTPN6, PTPN13, RAB4A, RAF1, RBL2, RBP4, OPN1LW, REL, RENBP, RGS1, RNASE3, RORC, RPL17, S100A1, S100B, SATB1, CLEC11A, SCT, CCL1, CCL2,
CCL18, CCL20, CCL21, PMEL, SMARCB1, SNAP25, SNCA, FSCN1, SOX4, SPTAN1, SRPK1, SSTR4, TRG, TERF1, TFRC, TMSB4X, TNFRSF1A, TNFRSF1B, TYR, VCP, VEGFA, VIM, WNT5A, ZAP70, CXCR4,
DEK, AIMP2, ZNF282, TP63, ADAM21, TNFRSF6B, TNFRSF10B, NRP1, CDK5R1, BCL10, ARTN, CLDN10, LPAR2, GRAP2, HERPUD1, SART3, SPATA2, SUPT7L, NAMPT, GPHN, DLEU1, PIAS3, CFDP1, KAT5, ATG7,
BATF, AHSA1, PDLIM5, TXNIP, LBX1, CXCR6, CTCF, CCR9, CCL27, DSTN, MAP4K5, AKAP13, SACM1L, TPX2, TBC1D9, DICER1, SLC44A1, RNF19A, POT1, ATL3, POLDIP2, IFT172, PTPN22, TINF2, LAT,
SND1, TLX3, IL21R, GEMIN4, SPOCK3, ATL1, POLK, NCKIPSD, H2BC12L, TMED9, AHI1, FEZF2, THUMPD1, TDP1, PAG1, HDAC8, PBK, NSFL1C, TM9SF3, SLC12A9, ACKR3, PCBP4, TIGAR, RTN4, STAMBPL1,
SUGP1, KMT2C, IL21, UBL5, APOBEC3G, PRDM16, PDLIM2, AZI2, NOX5, EPC1, URM1, PLVAP, USP44, ASCC2, ZDHHC16, PWWP3A, FOXP2, IL17F, NLRP3, RBM45, ASZ1, CADM4, CENPV, NRK, TBPL2,
MIR106A, MIR126, MIR145, MIR146A, MIR150, MIR155, MIR212, MIR28, MIR31, PIM3, JPX, H3P37, POTEF, CDKN2B-AS1, MIR1193, MIR3662, RPL17-C18orf32, LOC102724334, RN7SL263P, LOC110283621

Disease: Adult T-Cell Lymphoma/Leukemia
UMLS: C0023493
